Organism: Homo sapiens
Source: Enrichr library lncHUB lncRNA Co-Expression
Set type: genes whose expression correlates most with the named gene across public RNA-seq samples
Resource: https://amp.pharm.mssm.edu/lnchub/

Genes (100):
- C1QTNF12 (C1q and TNF related 12)
- KLF5 (KLF transcription factor 5)
- MUC13 (mucin 13, cell surface associated)
- POC1B-GALNT4 (POC1B-GALNT4 readthrough)
- PLAGL2 (PLAG1 like zinc finger 2)
- BCL2L14 (BCL2 like 14)
- CASP6 (caspase 6)
- R3HDML (R3H domain containing like)
- BOLA2-SMG1P6 (BOLA2-SMG1P6 readthrough)
- ST14 (ST14 transmembrane serine protease matriptase)
- RPL21 (ribosomal protein L21)
- LLGL2 (LLGL scribble cell polarity complex component 2)
- SNRPB (small nuclear ribonucleoprotein polypeptides B and B1)
- RPIA (ribose 5-phosphate isomerase A)
- ANO9 (anoctamin 9)
- PIGU (phosphatidylinositol glycan anchor biosynthesis class U)
- SPIRE2 (spire type actin nucleation factor 2)
- FUT5 (fucosyltransferase 5)
- GPX2 (glutathione peroxidase 2)
- ADCK5 (aarF domain containing kinase 5)
- TGIF2-RAB5IF (TGIF2-RAB5IF readthrough)
- ATP10B (ATPase phospholipid transporting 10B (putative))
- BORA (BORA aurora kinase A activator)
- GRIN2D (glutamate ionotropic receptor NMDA type subunit 2D)
- POLR1H (RNA polymerase I subunit H)
- MYO7B (myosin VIIB)
- RPS7 (ribosomal protein S7)
- PROSER1 (proline and serine rich 1)
- SKA3 (spindle and kinetochore associated complex subunit 3)
- RPS21 (ribosomal protein S21)
- GPR35 (G protein-coupled receptor 35)
- NFE2L3 (NFE2 like bZIP transcription factor 3)
- TAS2R38 (taste 2 receptor member 38)
- EPS8L3 (EPS8 signaling adaptor L3)
- FUT3 (fucosyltransferase 3 (Lewis blood group))
- GMDS (GDP-mannose 4,6-dehydratase)
- ALG1L1P (ALG1 like 1, pseudogene)
- RPL39 (ribosomal protein L39)
- EIF2S2 (eukaryotic translation initiation factor 2 subunit beta)
- EPCAM (epithelial cell adhesion molecule)
- KRTCAP3 (keratinocyte associated protein 3)
- TNNI3 (troponin I3, cardiac type)
- MISP (mitotic spindle positioning)
- ABHD17C (abhydrolase domain containing 17C, depalmitoylase)
- HDAC1 (histone deacetylase 1)
- RPL27A (ribosomal protein L27a)
- RAB5IF (RAB5 interacting factor)
- POLR1D (RNA polymerase I and III subunit D)
- ARHGEF16 (Rho guanine nucleotide exchange factor 16)
- B3GNT3 (UDP-GlcNAc:betaGal beta-1,3-N-acetylglucosaminyltransferase 3)
- CYP2S1 (cytochrome P450 family 2 subfamily S member 1)
- GUCY2C (guanylate cyclase 2C)
- SACK1E (scaffolding CK1 anchoring protein E)
- CDK8 (cyclin dependent kinase 8)
- IL22RA1 (interleukin 22 receptor subunit alpha 1)
- CBY2 (chibby family member 2)
- EIF6 (eukaryotic translation initiation factor 6)
- SLC39A4 (solute carrier family 39 member 4)
- TRABD2A (TraB domain containing 2A)
- POF1B (POF1B actin binding protein)
- ASCL2 (achaete-scute family bHLH transcription factor 2)
- ADAP1 (ArfGAP with dual PH domains 1)
- NT5C (5', 3'-nucleotidase, cytosolic)
- PDSS1 (decaprenyl diphosphate synthase subunit 1)
- TMC7 (transmembrane channel like 7)
- CDCA7 (cell division cycle associated 7)
- PLEKHG6 (pleckstrin homology and RhoGEF domain containing G6)
- EPHB2 (EPH receptor B2)
- GJB7 (gap junction protein beta 7)
- SAXO5 (stabilizer of axonemal microtubules 5)
- DQX1 (DEAQ-box RNA dependent ATPase 1)
- VIL1 (villin 1)
- ELF3 (E74 like ETS transcription factor 3)
- SPACA4 (sperm acrosome associated 4)
- RNF43 (ring finger protein 43)
- POU6F2 (POU class 6 homeobox 2)
- CDH17 (cadherin 17)
- PDX1 (pancreatic and duodenal homeobox 1)
- CAPN10 (calpain 10)
- TSPAN8 (tetraspanin 8)
- CDX2 (caudal type homeobox 2)
- COX19 (cytochrome c oxidase assembly factor COX19)
- LSR (lipolysis stimulated lipoprotein receptor)
- NEK3 (NIMA related kinase 3)
- INAVA (innate immunity activator)
- CDX1 (caudal type homeobox 1)
- CALML4 (calmodulin like 4)
- CCL24 (C-C motif chemokine ligand 24)
- SLC26A6 (solute carrier family 26 member 6)
- LHFPL5 (LHFPL tetraspan subfamily member 5)
- LRRIQ4 (leucine rich repeats and IQ motif containing 4)
- FBXL6 (F-box and leucine rich repeat protein 6)
- GALNT4 (polypeptide N-acetylgalactosaminyltransferase 4)
- CBLC (Cbl proto-oncogene C)
- SMAGP (small cell adhesion glycoprotein)
- SNRPA1 (small nuclear ribonucleoprotein polypeptide A')
- MNX1 (motor neuron and pancreas homeobox 1)
- MRGBP (MRG domain binding protein)
- NOXO1 (NADPH oxidase organizer 1)
- TMPRSS4 (transmembrane serine protease 4)

Gene set: LINC02253
